VPS45
Homo sapiens, miEAA, NPInter precursor

microRNAs (3):
- hsa-mir-206
- hsa-mir-99a
- hsa-mir-320a
